microRNA set: NONHSAG012168
Species: Homo sapiens
Database: miEAA, NPInter mature

microRNAs (25):
- hsa-miR-129-5p
- hsa-miR-130a-3p
- hsa-miR-181b-3p
- hsa-miR-186-3p
- hsa-miR-23a-3p
- hsa-miR-23b-3p
- hsa-miR-23c
- hsa-miR-302a-3p
- hsa-miR-302b-3p
- hsa-miR-302d-3p
- hsa-miR-34a-3p
- hsa-miR-34c-5p
- hsa-miR-372-3p
- hsa-miR-373-3p
- hsa-miR-4262
- hsa-miR-449a
- hsa-miR-449b-3p
- hsa-miR-488-3p
- hsa-miR-491-3p
- hsa-miR-520a-5p
- hsa-miR-520b-3p
- hsa-miR-520c-3p
- hsa-miR-520d-5p
- hsa-miR-520e-3p
- hsa-miR-520f-3p
